Organism: Homo sapiens
Source: ChEA3 tissue library, lymphatic
Content: genes co-expressed with the factor in samples of this tissue

Co-expressed genes (300):
LUC7L, ERCC5, AGER, AHSA2P, ANO9, RBM6, CPT1B, AKAP17A, ZNF700, INTS6L, ANAPC4, SAP25, STX16, ZMAT1, CLK1, SUPT7L, FAM193B, GOLGA6L9, TUBGCP6, CHKB, CARMIL2, PGGHG, DEF6, CH507-9B2.9, UPK3BL1,
GPCPD1, MARCHF9, DENND1C, ARHGAP4, CLK4, ABCA7, CDK5RAP3, PRPF39, FCHSD1, ARHGEF1, NLRP1, CHKB-CPT1B, ZNF655, GOLGA8B, MIGA2, TAFAZZIN, IRAK4, ARRDC2, GOLGA8A, TBC1D10C, ZNF548, PHF11, CCDC88B, RHOT2, ZNF224,
SRSF11, ARGLU1, HLA-F, PPWD1, ANKRD13D, APBB3, KCNAB3, OFD1, LRCH4, MICAL1, OSGEP, TMEM86B, PLA2G6, TBC1D3L, USP20, ERMN, LTB4R, ZBED5, PCMTD2, GDPD3, IKBKB, CLK2, RP11-488L18.4, VCPKMT, THOC1,
SEPTIN1, PLA2G4B, CENATAC, TMC8, PRR14, CPSF7, BTN2A1, PRPF38B, RXRB, NADSYN1, DENND4B, PPIL2, MTRF1, DCAF15, DPH7, SRRT, NFATC2IP, FNBP4, AMY2B, ZNF558, ADPGK, CCNL2, MAP4K1, MAPK8IP3, ERMARD,
CLEC2D, ENTPD4, CRTC2, CGGBP1, TIA1, SYTL1, RP11-75L1.2, SIRT7, PARVG, LIMD2, SPSB3, TNFRSF14, GIGYF1, CENPT, PAN2, TTC13, ZMIZ2, TSPYL2, NPIPB5, IRF3, CAPS, AC004985.12, SH2B1, ANKRD49, METTL3,
MLLT6, DMAP1, HEXD, NSUN5P1, SFSWAP, RASAL3, PPP4R3A, SFI1, RSRP1, N4BP2L1, GSAP, NSUN5P2, RASA4CP, ZNF600, CBX3P2, DCAF8, MSL3, TTLL3, RCOR3, SRSF7, WDR91, PCP2, KLHDC4, ZBTB48, CCM2,
DDX51, TRAPPC14, KLHL17, TRIM52, BTN3A1, CDC16, ANKK1, PNMA3, LORICRIN, ARMC12, PABPC1L, ZDHHC20P1, TRAF1, ARHGAP45, TAF7, ORMDL1, RP1-228P16.1, HDAC6, SIRT3, HSD17B7P2, GSDMB, H2BW2, RP3-395C13.1, ZNF276, C2CD5,
RINT1, ZNF76, FBXO44, CIRBP, CC2D1B, SRSF5, ZNF354A, CLK3, BTN3A3, ZBTB14, NISCH, DPP7, CAPN10, ZRSR2, PJVK, NXF1, EVI2A, TAF1C, STAT6, RASGRP2, ENGASE, KAT2B, RP4-635E18.9, ZNF394, WDR6,
TRABD, ULK3, GTF3A, INTS11, FAM78A, CDK11A, POLM, PILRB, FO538757.1, ZNF783, NUP210, PHC1, ABTB1, C6orf62, USF1, BRD9, CREBZF, TP53I13, PHF1, RBM38, SNRNP70, LETMD1, HDAC10, WNT10B, SLC35E2B,
GRIPAP1, IL10RA, LRRC39, CARD11, UBE2G2, ADAT2, ZNF195, GPSM3, CCDC88C, WASH7P, PLCH2, ANKRD10, DYNLT2, IKZF5, PIK3IP1, PAXX, YTHDC1, FBXO41, YJU2B, GDI1, GOLGA2P5, GRK2, MT-CO1, NKTR, ZNF83,
CCT6A3P, MSANTD2, PI4KAP1, TTC32, HCG4P11, TRMT1, WASH3P, ATP13A1, SF1, BICDL1, SRSF6, RNF166, EMB, CTBP1, RP11-168A11.4, TNK2, ZCCHC8, ARHGAP27, TAF11, LMBR1L, CEP95, NAA40, PLCB2, ADCK5, RGL2,
PABIR2, MT-CO3, CYTH1, OGT, RPS7, TMEM259, VARS2, RNF44, ACIN1, TAP2, LL22NC03-24A12.9, FAM76B, UBQLNL, MCOLN2, TRA2A, PDE7A, WASH2P, TMEM243, ZAP70, SUGP2, ZGLP1, AP5Z1, PCED1A, ILF3, TNK1

Transcription factor: ZNF266 (zinc finger protein 266)
